GOMF_4_IRON_4_SULFUR_CLUSTER_BINDING
Mus musculus, MSigDB 2026.2.Mm, GO molecular function

4 iron, 4 sulfur cluster binding

Exact source: GO:0051539

Members (29):
Polr3f, Mocs1, Isca2, Nubp1, Rsad2, Aco2, Cdk5rap1, Ndufv1, Rtel1, Exo5, Mettl17, Dph2, Aco1, Etfdh, Ndufs7, Prim2, Sdhb, Nubp2, Nthl1, Ireb2, Mutyh, Nubpl, Ndufs8, Nfu1, Lias,
Dph1, Tyw1, Rsad1, Cdkal1
